Organism: Drosophila melanogaster
Source: FlyBase phenotype annotations (phenotypic class, or the anatomical structure affected)

Genes whose perturbation gives this phenotype (9):
- msi (musashi): msi<1> (cell autonomous) PMID:34525368
- Orco (Odorant receptor co-receptor): Orco<1> PMID:20797863
- Sema2b (Semaphorin 2b): Sema2b<f02042> (somatic clone) PMID:23719164; Sema2b<f02042> PMID:23719164
- drpr (draper): drpr<Δ5> PMID:16772169
- nub (nubbin): nub<2> PMID:17220884
- Lrp4 (LDL receptor related protein 4): Lrp4<dalek> PMID:28606304
- PlexB (Plexin B): PlexB<KG00878> PMID:23719164
- milt (milton): milt<33-853> (somatic clone) PMID:23314018
- Bacc (Bacchus): Bacc<15.5A> PMID:36695023

Further genes annotated to more specific terms (34):
acj6, Ance-3, ATP8B, CaMKI, CG42260, D, drl, Dscam1, Fili, fru, Galphaq, Galphas, ham, Ir8a, kug, lush, mam, NPFR, Or42a, Or47b, Or83c, Osi8, pdm3, ppk23, PRL-1,
pros, psidin, rn, Sema1a, smo, Snmp1, Spt-I, Toll-6, Wnt5

Phenotype: adult olfactory receptor neuron
Any olfactory receptor neuron of the adult.
Identifier: FBbt:00007386
Synonyms: adult odorant receptor neuron
Parent terms: is a olfactory receptor neuron; is a adult sensory neuron; is a adult PNS neuron
Child terms with annotated genes: adult antennal olfactory receptor neuron (35); maxillary palp olfactory receptor neuron (10)
